# flavin adenine dinucleotide binding (GO:0050660)

Organism: Homo sapiens
Source: miEAA, GO Annotations indirect mature

microRNAs (558):
hsa-let-7b-5p, hsa-miR-1-3p, hsa-miR-100-5p, hsa-miR-103a-3p, hsa-miR-106a-3p, hsa-miR-106a-5p, hsa-miR-106b-5p, hsa-miR-10a-5p, hsa-miR-10b-5p, hsa-miR-1207-5p, hsa-miR-122-5p, hsa-miR-1224-3p, hsa-miR-1227-3p, hsa-miR-1228-3p, hsa-miR-1234-3p, hsa-miR-124-3p, hsa-miR-1247-3p, hsa-miR-1249-5p, hsa-miR-1253, hsa-miR-125a-3p, hsa-miR-125b-5p, hsa-miR-1260a, hsa-miR-1260b, hsa-miR-1261, hsa-miR-1267,
hsa-miR-1273h-5p, hsa-miR-1275, hsa-miR-1277-5p, hsa-miR-1281, hsa-miR-1282, hsa-miR-129-5p, hsa-miR-1293, hsa-miR-1304-3p, hsa-miR-1306-5p, hsa-miR-132-3p, hsa-miR-1321, hsa-miR-1343-3p, hsa-miR-137-3p, hsa-miR-140-3p, hsa-miR-143-3p, hsa-miR-143-5p, hsa-miR-146a-5p, hsa-miR-147a, hsa-miR-148b-3p, hsa-miR-148b-5p, hsa-miR-149-3p, hsa-miR-149-5p, hsa-miR-150-5p, hsa-miR-153-5p, hsa-miR-155-5p,
hsa-miR-15a-5p, hsa-miR-15b-5p, hsa-miR-16-5p, hsa-miR-17-3p, hsa-miR-17-5p, hsa-miR-181a-2-3p, hsa-miR-182-3p, hsa-miR-1827, hsa-miR-183-5p, hsa-miR-186-3p, hsa-miR-186-5p, hsa-miR-188-3p, hsa-miR-18a-3p, hsa-miR-18a-5p, hsa-miR-1909-3p, hsa-miR-190a-3p, hsa-miR-1910-3p, hsa-miR-192-5p, hsa-miR-193b-3p, hsa-miR-195-5p, hsa-miR-1972, hsa-miR-1976, hsa-miR-19b-3p, hsa-miR-200c-3p, hsa-miR-204-5p,
hsa-miR-205-3p, hsa-miR-205-5p, hsa-miR-2053, hsa-miR-20a-5p, hsa-miR-20b-5p, hsa-miR-211-3p, hsa-miR-211-5p, hsa-miR-2116-3p, hsa-miR-212-3p, hsa-miR-214-3p, hsa-miR-214-5p, hsa-miR-215-5p, hsa-miR-216a-5p, hsa-miR-216b-5p, hsa-miR-219b-3p, hsa-miR-22-3p, hsa-miR-222-3p, hsa-miR-224-3p, hsa-miR-2276-3p, hsa-miR-2276-5p, hsa-miR-2355-3p, hsa-miR-23a-5p, hsa-miR-23b-3p, hsa-miR-23b-5p, hsa-miR-24-3p,
hsa-miR-2467-3p, hsa-miR-25-3p, hsa-miR-26a-5p, hsa-miR-26b-5p, hsa-miR-27a-3p, hsa-miR-27b-3p, hsa-miR-302a-3p, hsa-miR-302b-3p, hsa-miR-302c-3p, hsa-miR-302c-5p, hsa-miR-302d-3p, hsa-miR-302e, hsa-miR-302f, hsa-miR-3065-3p, hsa-miR-30a-5p, hsa-miR-30b-3p, hsa-miR-30c-1-3p, hsa-miR-30c-2-3p, hsa-miR-31-3p, hsa-miR-3122, hsa-miR-3123, hsa-miR-3127-3p, hsa-miR-3127-5p, hsa-miR-3133, hsa-miR-3135b,
hsa-miR-3136-5p, hsa-miR-3143, hsa-miR-3147, hsa-miR-3149, hsa-miR-3151-5p, hsa-miR-3152-5p, hsa-miR-3153, hsa-miR-3156-3p, hsa-miR-3160-3p, hsa-miR-3165, hsa-miR-3168, hsa-miR-3183, hsa-miR-3185, hsa-miR-3190-3p, hsa-miR-3190-5p, hsa-miR-3194-3p, hsa-miR-3199, hsa-miR-328-5p, hsa-miR-329-3p, hsa-miR-331-3p, hsa-miR-335-3p, hsa-miR-335-5p, hsa-miR-339-5p, hsa-miR-342-3p, hsa-miR-342-5p,
hsa-miR-34a-5p, hsa-miR-34b-3p, hsa-miR-361-3p, hsa-miR-3612, hsa-miR-3616-3p, hsa-miR-362-3p, hsa-miR-3620-3p, hsa-miR-3622a-5p, hsa-miR-3622b-5p, hsa-miR-363-5p, hsa-miR-3652, hsa-miR-365a-3p, hsa-miR-365a-5p, hsa-miR-365b-3p, hsa-miR-365b-5p, hsa-miR-367-5p, hsa-miR-3672, hsa-miR-3688-5p, hsa-miR-3689a-3p, hsa-miR-3689b-3p, hsa-miR-3689c, hsa-miR-369-3p, hsa-miR-3713, hsa-miR-372-3p, hsa-miR-373-3p,
hsa-miR-374c-5p, hsa-miR-377-3p, hsa-miR-377-5p, hsa-miR-378a-3p, hsa-miR-383-3p, hsa-miR-3911, hsa-miR-3912-5p, hsa-miR-3913-5p, hsa-miR-3919, hsa-miR-3926, hsa-miR-3934-5p, hsa-miR-3938, hsa-miR-3941, hsa-miR-3978, hsa-miR-423-3p, hsa-miR-424-5p, hsa-miR-425-5p, hsa-miR-4252, hsa-miR-4257, hsa-miR-4258, hsa-miR-4269, hsa-miR-4270, hsa-miR-4279, hsa-miR-4284, hsa-miR-4287,
hsa-miR-4289, hsa-miR-4302, hsa-miR-431-5p, hsa-miR-4315, hsa-miR-4318, hsa-miR-433-5p, hsa-miR-4421, hsa-miR-4423-5p, hsa-miR-4425, hsa-miR-4430, hsa-miR-4433a-3p, hsa-miR-4436a, hsa-miR-4438, hsa-miR-4439, hsa-miR-4441, hsa-miR-4446-3p, hsa-miR-4446-5p, hsa-miR-4447, hsa-miR-4464, hsa-miR-4469, hsa-miR-4472, hsa-miR-4474-3p, hsa-miR-4476, hsa-miR-4480, hsa-miR-4483,
hsa-miR-4485-5p, hsa-miR-4487, hsa-miR-4492, hsa-miR-4493, hsa-miR-4498, hsa-miR-4504, hsa-miR-450a-1-3p, hsa-miR-4510, hsa-miR-4511, hsa-miR-4524a-3p, hsa-miR-4524b-3p, hsa-miR-4525, hsa-miR-4537, hsa-miR-454-5p, hsa-miR-455-3p, hsa-miR-4640-3p, hsa-miR-4646-3p, hsa-miR-4649-3p, hsa-miR-4651, hsa-miR-4659a-3p, hsa-miR-4659b-3p, hsa-miR-4664-5p, hsa-miR-4665-3p, hsa-miR-4665-5p, hsa-miR-4668-3p,
hsa-miR-4668-5p, hsa-miR-4685-3p, hsa-miR-4694-3p, hsa-miR-4694-5p, hsa-miR-4695-3p, hsa-miR-4695-5p, hsa-miR-4700-3p, hsa-miR-4707-3p, hsa-miR-4707-5p, hsa-miR-4708-5p, hsa-miR-4710, hsa-miR-4711-3p, hsa-miR-4713-5p, hsa-miR-4722-3p, hsa-miR-4723-3p, hsa-miR-4723-5p, hsa-miR-4728-5p, hsa-miR-4731-3p, hsa-miR-4731-5p, hsa-miR-4732-3p, hsa-miR-4735-5p, hsa-miR-4739, hsa-miR-4742-3p, hsa-miR-4747-5p, hsa-miR-4748,
hsa-miR-4752, hsa-miR-4755-5p, hsa-miR-4756-5p, hsa-miR-4757-5p, hsa-miR-4763-3p, hsa-miR-4768-3p, hsa-miR-4770, hsa-miR-4772-3p, hsa-miR-4774-3p, hsa-miR-4775, hsa-miR-4790-5p, hsa-miR-4794, hsa-miR-4795-5p, hsa-miR-4801, hsa-miR-4803, hsa-miR-485-5p, hsa-miR-486-3p, hsa-miR-491-5p, hsa-miR-494-5p, hsa-miR-497-5p, hsa-miR-498-5p, hsa-miR-5000-3p, hsa-miR-5001-3p, hsa-miR-5001-5p, hsa-miR-5004-3p,
hsa-miR-5006-3p, hsa-miR-5007-5p, hsa-miR-5009-5p, hsa-miR-500a-5p, hsa-miR-501-3p, hsa-miR-501-5p, hsa-miR-5010-5p, hsa-miR-5011-5p, hsa-miR-502-3p, hsa-miR-504-3p, hsa-miR-506-5p, hsa-miR-5087, hsa-miR-5089-5p, hsa-miR-512-3p, hsa-miR-518a-5p, hsa-miR-5196-5p, hsa-miR-5197-3p, hsa-miR-519d-3p, hsa-miR-519d-5p, hsa-miR-520a-3p, hsa-miR-520b-3p, hsa-miR-520c-3p, hsa-miR-520d-3p, hsa-miR-520e-3p, hsa-miR-520f-3p,
hsa-miR-520g-3p, hsa-miR-520h, hsa-miR-522-3p, hsa-miR-526b-3p, hsa-miR-527, hsa-miR-532-3p, hsa-miR-541-3p, hsa-miR-541-5p, hsa-miR-543, hsa-miR-548a-3p, hsa-miR-548ae-3p, hsa-miR-548ah-3p, hsa-miR-548aj-3p, hsa-miR-548am-3p, hsa-miR-548aq-3p, hsa-miR-548ar-3p, hsa-miR-548as-3p, hsa-miR-548aw, hsa-miR-548az-3p, hsa-miR-548c-3p, hsa-miR-548e-3p, hsa-miR-548f-3p, hsa-miR-548j-3p, hsa-miR-548s, hsa-miR-548u,
hsa-miR-548x-3p, hsa-miR-552-3p, hsa-miR-5571-5p, hsa-miR-558, hsa-miR-5580-5p, hsa-miR-5582-3p, hsa-miR-5584-3p, hsa-miR-5584-5p, hsa-miR-5589-5p, hsa-miR-569, hsa-miR-5691, hsa-miR-5692a, hsa-miR-5692b, hsa-miR-5692c, hsa-miR-5693, hsa-miR-5698, hsa-miR-5699-3p, hsa-miR-570-3p, hsa-miR-574-5p, hsa-miR-577, hsa-miR-590-3p, hsa-miR-595, hsa-miR-603, hsa-miR-6069, hsa-miR-6077,
hsa-miR-608, hsa-miR-6086, hsa-miR-6088, hsa-miR-6089, hsa-miR-6090, hsa-miR-6127, hsa-miR-6129, hsa-miR-6130, hsa-miR-6132, hsa-miR-6133, hsa-miR-6134, hsa-miR-615-3p, hsa-miR-619-5p, hsa-miR-623, hsa-miR-625-5p, hsa-miR-629-3p, hsa-miR-636, hsa-miR-640, hsa-miR-642a-5p, hsa-miR-644a, hsa-miR-6499-3p, hsa-miR-650, hsa-miR-6501-5p, hsa-miR-6504-3p, hsa-miR-6506-5p,
hsa-miR-6509-3p, hsa-miR-6511a-5p, hsa-miR-6512-5p, hsa-miR-6513-5p, hsa-miR-6516-5p, hsa-miR-653-3p, hsa-miR-654-5p, hsa-miR-655-3p, hsa-miR-660-3p, hsa-miR-664a-5p, hsa-miR-665, hsa-miR-670-3p, hsa-miR-671-5p, hsa-miR-6715b-5p, hsa-miR-6721-5p, hsa-miR-6722-3p, hsa-miR-6727-3p, hsa-miR-6732-3p, hsa-miR-6733-5p, hsa-miR-6734-3p, hsa-miR-6735-3p, hsa-miR-6736-3p, hsa-miR-6737-5p, hsa-miR-6739-5p, hsa-miR-6740-3p,
hsa-miR-6742-3p, hsa-miR-6742-5p, hsa-miR-6744-3p, hsa-miR-6745, hsa-miR-6747-3p, hsa-miR-6747-5p, hsa-miR-6748-5p, hsa-miR-6750-5p, hsa-miR-6754-5p, hsa-miR-6756-3p, hsa-miR-6756-5p, hsa-miR-6757-3p, hsa-miR-6766-5p, hsa-miR-6768-5p, hsa-miR-6769a-3p, hsa-miR-6769a-5p, hsa-miR-6769b-3p, hsa-miR-6769b-5p, hsa-miR-6770-5p, hsa-miR-6771-3p, hsa-miR-6778-3p, hsa-miR-6779-5p, hsa-miR-6780a-5p, hsa-miR-6783-3p, hsa-miR-6785-5p,
hsa-miR-6786-5p, hsa-miR-6787-3p, hsa-miR-6788-3p, hsa-miR-6788-5p, hsa-miR-6789-3p, hsa-miR-6790-3p, hsa-miR-6791-3p, hsa-miR-6793-3p, hsa-miR-6795-3p, hsa-miR-6795-5p, hsa-miR-6796-5p, hsa-miR-6797-5p, hsa-miR-6798-3p, hsa-miR-6798-5p, hsa-miR-6799-5p, hsa-miR-6800-3p, hsa-miR-6802-3p, hsa-miR-6805-3p, hsa-miR-6807-5p, hsa-miR-6812-5p, hsa-miR-6814-5p, hsa-miR-6817-3p, hsa-miR-6819-5p, hsa-miR-6821-3p, hsa-miR-6822-5p,
hsa-miR-6823-5p, hsa-miR-6826-3p, hsa-miR-6826-5p, hsa-miR-6829-3p, hsa-miR-6832-3p, hsa-miR-6833-5p, hsa-miR-6836-3p, hsa-miR-6836-5p, hsa-miR-6838-5p, hsa-miR-6840-3p, hsa-miR-6845-3p, hsa-miR-6849-3p, hsa-miR-6852-5p, hsa-miR-6859-3p, hsa-miR-6864-3p, hsa-miR-6865-3p, hsa-miR-6867-3p, hsa-miR-6867-5p, hsa-miR-6870-5p, hsa-miR-6871-5p, hsa-miR-6872-3p, hsa-miR-6873-3p, hsa-miR-6874-3p, hsa-miR-6875-3p, hsa-miR-6876-5p,
hsa-miR-6878-3p, hsa-miR-6883-3p, hsa-miR-6883-5p, hsa-miR-6884-5p, hsa-miR-6885-5p, hsa-miR-6887-3p, hsa-miR-6887-5p, hsa-miR-6890-3p, hsa-miR-6892-3p, hsa-miR-6894-5p, hsa-miR-7-5p, hsa-miR-708-5p, hsa-miR-7106-5p, hsa-miR-7107-5p, hsa-miR-7108-3p, hsa-miR-7109-5p, hsa-miR-7110-3p, hsa-miR-7111-3p, hsa-miR-7111-5p, hsa-miR-7113-3p, hsa-miR-7114-5p, hsa-miR-7151-3p, hsa-miR-7154-3p, hsa-miR-7161-5p, hsa-miR-744-3p,
hsa-miR-744-5p, hsa-miR-759, hsa-miR-760, hsa-miR-762, hsa-miR-764, hsa-miR-765, hsa-miR-766-5p, hsa-miR-7702, hsa-miR-7847-3p, hsa-miR-7855-5p, hsa-miR-7977, hsa-miR-8052, hsa-miR-8055, hsa-miR-8058, hsa-miR-8063, hsa-miR-8087, hsa-miR-8485, hsa-miR-875-5p, hsa-miR-887-5p, hsa-miR-891a-3p, hsa-miR-892a, hsa-miR-892b, hsa-miR-9-5p, hsa-miR-92a-2-5p, hsa-miR-92a-3p,
hsa-miR-92b-5p, hsa-miR-93-5p, hsa-miR-937-5p, hsa-miR-939-3p, hsa-miR-943, hsa-miR-9500, hsa-miR-99a-5p, hsa-miR-99b-5p
